# miR-210-3p

Organism: Homo sapiens
Source: TargetScan Human 7.2
Method: predicted from conserved seed matches in 3' UTRs; 8mer sites are usually the strongest, then 7mer-m8 and 7mer-A1

Predicted targets whose best site is 7mer-a1 (7):
BDNF, COXFA4, CPEB2, MEF2A, MID1IP1, PPTC7, RAP2B

Predicted targets whose best site is 7mer-m8 (23):
- AC010327.2
- AC137932.3
- ATG7 (autophagy related 7)
- BAZ2B (bromodomain adjacent to zinc finger domain 2B)
- CDIP1 (cell death inducing p53 target 1)
- CLUH (CLUH binding protein of NUMT mRNA)
- CYGB (cytoglobin)
- DTX1 (deltex E3 ubiquitin ligase 1)
- E2F3 (E2F transcription factor 3)
- EFNA4-EFNA3 (EFNA4-EFNA3 readthrough)
- ELFN2 (extracellular leucine rich repeat and fibronectin type III domain containing 2)
- FGFRL1 (fibroblast growth factor receptor like 1)
- GPD1L (glycerol-3-phosphate dehydrogenase 1 like)
- HIF3A (hypoxia inducible factor 3 subunit alpha)
- KLF7 (KLF transcription factor 7)
- MEX3B (mex-3 RNA binding family member B)
- NFIX (nuclear factor I X)
- PCYT2 (phosphate cytidylyltransferase 2, ethanolamine)
- SCARA3 (scavenger receptor class A member 3)
- SEPTIN8 (septin 8)
- TET2 (tet methylcytosine dioxygenase 2)
- USP6NL (USP6 N-terminal like)
- ZNF74 (zinc finger protein 74)

Predicted targets whose best site is 8mer (12):
B4GALT5 CELF2 DENND6A DIMT1 FAM89B ISCU KCMF1 KMT2D MIGA2 ST3GAL3 SYNGAP1 ZNF462
